Leber congenital amaurosis 5
Homo sapiens, GenCC gene-disease validity submissions

Identifier: MONDO:0011473

Genes (1):
- LCA5 (lebercilin LCA5): definitive (autosomal recessive, Ambry Genetics); strong (autosomal recessive, Labcorp Genetics (formerly Invitae)) PMID:17546029 PMID:21606596; definitive (autosomal recessive, G2P) PMID:17546029 PMID:23946133; strong (autosomal recessive, PanelApp Australia) PMID:17546029; 1 more
